Organism: Homo sapiens
Source: Enrichr library BioPlex 2017
Set type: proteins that physically interact with the named protein or belong to its complex
Resource: http://bioplex.hms.harvard.edu/

Genes (11):
STMN4, PTGR3, BCL2L14, KANK4, TRAPPC5, CABS1, GLB1, KCTD3, TRAPPC2, GRAMD1B, TRAPPC1

Gene list: C7orf43
